GO term: fungal-type cell wall (1->3)-beta-D-glucan biosynthetic process
Species: Schizosaccharomyces pombe
Database: Gene Ontology annotations
Description: The chemical reactions and pathways resulting in the formation of (1->3)-beta-D-glucans, compounds composed of glucose residues linked by (1->3)-beta-D-glucosidic bonds, found in fungal cell walls.
Identifier: GO:0071970
Synonyms: fungal-type cell wall 1,3-beta-D-glucan biosynthetic process; fungal-type cell wall 1,3-beta-glucan anabolism; fungal-type cell wall 1,3-beta-glucan biosynthesis; fungal-type cell wall 1,3-beta-glucan formation; fungal-type cell wall 1,3-beta-glucan synthesis; fungal-type cell wall beta-1,3-glucan anabolism
Parent terms: is a cell wall (1->3)-beta-D-glucan biosynthetic process; is a fungal-type cell wall beta-glucan biosynthetic process; is a fungal-type cell wall (1->3)-beta-D-glucan metabolic process
Child terms with annotated genes: ascospore wall (1->3)-beta-D-glucan biosynthetic process (1)
Aspect: biological process
Evidence codes: IBA biological aspect of ancestor; IDA direct assay; IEA electronic annotation; IMP mutant phenotype; ISO sequence orthology; TAS traceable author statement

Genes annotated directly (10):
- bgs1 (primary septum and spore wall linear 1,3-beta-glucan synthase catalytic subunit Bgs1): involved in, TAS PMID:12356913
- bgs3 (cell wall 1,3-beta-glucan synthase catalytic subunit Bgs3): involved in, TAS PMID:12582133
- bgs4 (cell wall and secondary septum 1,6 branched 1,3-beta-glucan synthase catalytic subunit Bgs4): involved in, IMP PMID:15615781; IMP PMID:24165938; IMP PMID:7592316
- gas1 (1,3-beta-glucanosyltransferase Gas1): involved in, IDA PMID:21124977; IBA; IEA
- gas2 (1,3-beta-glucanosyltransferase Gas2): involved in, IDA PMID:21124977; IBA; IEA
- gas4 (1,3-beta-glucanosyltransferase Gas4): involved in, IDA PMID:18410286; IBA
- gas5 (1,3-beta-glucanosyltransferase Gas5): involved in, IDA PMID:21124977; IBA
- mug9 (protein mug9): involved in, ISO
- SPOM_SPBC19C7.04C (uncharacterized protein): involved in, ISO
- SPOM_SPBP23A10.11C (circularly permuted 1,3-beta-glucanase): involved in, ISO

Further genes annotated to more specific terms (1):
bgs2
